Organism: Aspergillus nidulans FGSC A4
Source: Gene Ontology annotations
Aspect: biological process
Evidence codes: IBA biological aspect of ancestor; IEA electronic annotation

Genes annotated directly (4):
- ANIA_00556 (MRX complex nuclease subunit): involved in, IEA
- ANIA_02973 (DEAD/DEAH box helicase): involved in, IBA; IEA
- ANIA_03035 (putative exonuclease): involved in, IBA
- ANIA_03619 (MRX complex DNA-binding subunit): involved in, IEA

Further genes annotated to more specific terms (3):
- ANIA_08259 (putative meiosis-specific topoisomerase Spo11)
- ANIA_02739 (DEAD/DEAH box helicase)
- ANIA_05112 (uncharacterized protein)

GO term: DNA double-strand break processing
The 5' to 3' exonucleolytic resection of the DNA at the site of the break to form a 3' single-strand DNA overhang.
Identifier: GO:0000729
Parent terms: is a DNA metabolic process; part of double-strand break repair
Child terms with annotated genes: meiotic DNA double-strand break processing (2); DNA double-strand break processing involved in repair via synthesis-dependent strand annealing (1); DNA double-strand break processing involved in repair via single-strand annealing (2)
